# oxidoreductase activity, acting on the CH-CH group of donors, NAD or NADP as acceptor

Organism: Xenopus laevis
Source: Gene Ontology annotations
Aspect: molecular function
Evidence codes: IEA electronic annotation; ISS sequence or structural similarity

Catalysis of an oxidation-reduction (redox) reaction in which a CH-CH group acts as a hydrogen or electron donor and reduces NAD or NADP.

Genes annotated directly (2):
- bdh2.L (3-hydroxybutyrate dehydrogenase 2 L homeolog): enables, ISS
- srd5a3.S (steroid 5 alpha-reductase 3 S homeolog): enables, ISS; IEA

Genes annotated directly: enables, IEA (9):
dhcr7.S, ptgr1.L, lbr.S, ptgr1.2.L, ptgr2.S, ptgr1.3.L, tm7sf2.L, dhcr7.L, srd5a3.L

Further genes annotated to more specific terms (23):
- akr1d1.S (aldo-keto reductase family 1, member D1 S homeolog)
- blvra.L (biliverdin reductase A L homeolog)
- decr2.L (2,4-dienoyl-CoA reductase 2 L homeolog)
- dhcr24.L (24-dehydrocholesterol reductase L homeolog)
- dhcr24.S (24-dehydrocholesterol reductase S homeolog)
- dhdl.L (trans-1,2-dihydrobenzene-1,2-diol dehydrogenase like L homeolog)
- dus1l.L (dihydrouridine synthase 1-like L homeolog)
- dus1l.S (dihydrouridine synthase 1-like S homeolog)
- dus2.L (dihydrouridine synthase 2 L homeolog)
- dus3l.L (dihydrouridine synthase 3-like L homeolog)
- dus4l.L (dihydrouridine synthase 4-like L homeolog)
- fasn.L (fatty acid synthase L homeolog)
- mecr.L (mitochondrial trans-2-enoyl-CoA reductase L homeolog)
- mecr.S (mitochondrial trans-2-enoyl-CoA reductase S homeolog)
- pecr.S (peroxisomal trans-2-enoyl-CoA reductase S homeolog)
- ptgr3.L (prostaglandin reductase 3 L homeolog)
- ptgr3.S (prostaglandin reductase 3 S homeolog)
- srd5a1.S (steroid-5-alpha-reductase, alpha polypeptide 1 (3-oxo-5 alpha-steroid delta 4-dehydrogenase alpha 1) S homeolog)
- srd5a2.L (steroid 5 alpha-reductase 2 L homeolog)
- srd5a2.S (steroid 5 alpha-reductase 2 S homeolog)
- tecr.L (trans-2,3-enoyl-CoA reductase L homeolog)
- tecr.S (trans-2,3-enoyl-CoA reductase S homeolog)
- XB5816429.L (provisional ortholog of mitochondrial trans-2-enoyl-CoA reductase L homeolog)

Identifier: GO:0016628
Parent terms: is a oxidoreductase activity, acting on the CH-CH group of donors
Child terms with annotated genes: biliverdin reductase [NAD(P)H] activity (1); 2,4-dienoyl-CoA reductase (NADPH) activity (1); enoyl-[acyl-carrier-protein] reductase [NAD(P)H] activity (4); trans-2-enoyl-CoA reductase (NADPH) activity (1); 2-alkenal reductase [NAD(P)H] activity (3); enone reductase activity (6); trans-1,2-dihydrobenzene-1,2-diol dehydrogenase activity (1); 15-oxoprostaglandin 13-reductase [NAD(P)+] activity (6); 7-dehydrocholesterol reductase activity (2); Delta14-sterol reductase activity (2); Delta24-sterol reductase activity (2); polyprenol reductase activity (2); very-long-chain enoyl-CoA reductase activity (2); RNA dihydrouridine synthase activity (5); polyprenal reductase activity (2)
